Set: totally
Species: Homo sapiens
Database: Harmonizome dataset GeneRIF Biological Term Annotations
Set type: biological term
Association: gene-biological term associations from literature-supported statements describing functions of genes
Measurement: association by literature curation

Genes (23):
- AQP5 (aquaporin 5)
- PRSS1 (serine protease 1)
- CYP21A2 (cytochrome P450 family 21 subfamily A member 2)
- ARMS2 (age-related maculopathy susceptibility 2)
- MTHFR (methylenetetrahydrofolate reductase)
- AMBP (alpha-1-microglobulin/bikunin precursor)
- HLA-C (major histocompatibility complex, class I, C)
- CDX2 (caudal type homeobox 2)
- KDM2A (lysine demethylase 2A)
- OPN4 (opsin 4)
- PLEKHA1 (pleckstrin homology domain containing A1)
- HTRA1 (HtrA serine peptidase 1)
- GATA4 (GATA binding protein 4)
- CDK2 (cyclin dependent kinase 2)
- ARRB2 (arrestin beta 2)
- ARRB1 (arrestin beta 1)
- HLA-B (major histocompatibility complex, class I, B)
- GATA6 (GATA binding protein 6)
- HTR4 (5-hydroxytryptamine receptor 4)
- GJB2 (gap junction protein beta 2)
- CDK5 (cyclin dependent kinase 5)
- GLUD1 (glutamate dehydrogenase 1)
- PLAUR (plasminogen activator, urokinase receptor)
